GO term: cerebellar granule cell to Purkinje cell synapse
Species: Rattus norvegicus
Database: Gene Ontology annotations
Description: A synapse of a granule cell fiber onto the dendrites of a Purkinje cell in cerebellum.
Identifier: GO:0150048
Synonyms: cerebellar parallel fiber to Purkinje cell synapse
Parent terms: is a asymmetric, glutamatergic, excitatory synapse
Aspect: cellular component
Evidence codes: IDA direct assay; IEA electronic annotation; IMP mutant phenotype; ISO sequence orthology

Genes annotated directly (7):
- Chd4 (chromodomain helicase DNA binding protein 4): is active in, IDA PMID:24991957; IMP PMID:24991957
- Cntnap2 (contactin associated protein 2): is active in, ISO
- Elavl2 (ELAV like RNA binding protein 2): is active in, IDA PMID:24991957; IMP PMID:24991957
- Grid2ip (Grid2 interacting protein): is active in, ISO
- Grm4 (glutamate metabotropic receptor 4): is active in, ISO
- Ogt (O-linked N-acetylglucosamine (GlcNAc) transferase): is active in, IDA PMID:12618343
- Ywhah (tyrosine 3-monooxygenase/tryptophan 5-monooxygenase activation protein, eta): is active in, IEA; ISO
